CYP8B1 (Homo sapiens): relations recorded in curated interaction databases

CYP8B1 interacts with DNMT1 (BIND) [PMID 15870696]; GNB2 (IntAct/BioGRID) [PMID 28514442]; HERC3 (IntAct/BioGRID) [PMID 28514442, 33961781]; HNF4A (BIND) [PMID 14988562]; HSPA8 (IntAct/BioGRID) [PMID 28514442, 33961781]; MECP2 (BIND) [PMID 15870696]; NPLOC4 (BioGRID) [PMID 33961781]; PSMD4 (BioGRID) [PMID 20059542]; PTP4A2 (IntAct/BioGRID) [PMID 28514442]; TACSTD2 (IntAct/BioGRID) [PMID 28514442, 33961781].